Disease: mitochondrial complex III deficiency nuclear type 6
Species: Xenopus laevis
Database: Alliance of Genome Resources disease annotations
Description: A mitochondrial complex III deficiency characterized by onset in early childhood of episodic acute lactic acidosis, ketoacidosis, and insulin-responsive hyperglycemia, usually associated with infection and that has material basis in homozygous mutation in the CYC1 gene on chromosome 8q24.
Identifier: DOID:0080115
Synonyms: CYC1-RELATED CONDITION; MC3DN6
Parent terms: is a mitochondrial complex III deficiency
Evidence codes: IEA electronic annotation

Associated genes (2):
- cyc1.L (cytochrome c-1 L homeolog): implicated via orthology, IEA based on CYC1 (Hsa)
- cyc1.S (cytochrome c-1 S homeolog): implicated via orthology, IEA based on CYC1 (Hsa)
